# Noise-1 iModulon

Organism: Pseudomonas putida KT2440
Source: iModulonDB, dataset precise321
Method: independent component analysis of an RNA expression compendium
Expression variance explained: 0.08%

Member genes:
- PP_2520: conserved protein of unknown function

Function: Noise, PP_2520 hypothetical protein, 117 bp
Category: Uncharacterized
